Gene list: MAJOR DEPRESSIVE DISORDER
Species: Homo sapiens
Database: Enrichr library Jensen DISEASES Experimental 2025
Set type: genes associated with a disease
Resource: http://diseases.jensenlab.org/

Genes (1001):
DDX6, B3GALT4, FILIP1, MYH15, NGEF, VAMP3, OR2W1, TLR4, CFAP61, BRINP1, VARS2, BEND5, ANO10, OR10C1, NR1H3, BTN3A3, TTC12, KIZ, MOB4, EXD3, FAM228A, HAT1, RERE, FADS3, FBXL5,
CSNK1G1, FBXL22, KAT6B, INSYN1, TRIM39, TMEM239, ASIC2, PANX2, PFAS, TMX2, PKP3, NOL4L, SHISA3, MAD1L1, CABP1, NRDC, ASB3, STUM, SLC30A9, GNG12, OTOA, MSRA, GPR52, PTDSS2, LMOD1,
BRINP2, UBE3B, ZBTB11, PCNP, CCDC122, NPTN, PTAR1, CNTLN, SLC39A13, STAG1, CCDC197, ATP2A2, REV3L, H1-5, SIGIRR, DDR1, H1-6, MAP3K11, LETMD1, IL2, MAPK11, MUC22, KCNK7, RNF10, NAALAD2,
TMEM108, ZSCAN31, NCK1, PCNX3, CFTR, MYRF, EIF4E3, ARL3, LRATD1, ATP6V1G3, FBXO21, PTCH1, APBA1, TMCO5A, NFKB1, THSD7A, SEMA3E, NR4A2, LRP4, KSR2, SPCS3, MEF2B, RNPEP, PRKN, RABGAP1L,
SIPA1, CDH8, TCTA, CDAN1, AMIGO3, STIMATE, GLT8D1, LHX8, H2AC17, ZSCAN26, SUFU, TCF20, TMEM106B, NCOA5, CKB, COL7A1, TCF4, TMEM161B, ZKSCAN8, SCYL1, CD276, CCDC68, KLF7, SETBP1, SEZ6,
FAM181A, MYBPC3, EMCN, PER3, KTN1, BAIAP2, HES7, HFE, NFIB, BNC2, NSMCE3, MRM2, LINGO1, HLA-DQA1, CYP4A22, DAZL, SCRN3, IP6K2, MARK2, ITIH3, GLB1, ANAPC7, H1-3, H2AC14, SERPINA6,
ING2, ZNF311, DARS2, LRRTM3, PCDHA5, CLUH, SAMD8, CDC42BPB, MGAM, OR2H2, RANGAP1, LPGAT1, TCF7L2, PRKAR2A, RAB3B, FES, OTX2, PCDHA9, NSMF, TRAF3IP2, KIAA1143, FCF1, ASB2, ZBTB43, TIMM17A,
EYS, NKAIN2, OR2B3, SLC6A15, PPP1R11, TOX, SPRY2, CADPS2, STAU1, H3C12, GABRA1, ZBTB37, KCNQ5, PAX5, HSPD1, RAPSN, DENND1B, LTBP2, OR2J3, ZNF165, ZNF804A, POU5F2, CDK4, SERPINA11, SCAMP1,
KDM4A, CNTNAP5, RBFOX1, POM121L2, FBXL17, H2AC7, DCPH1, CRNKL1, VAMP2, H2AC12, COQ10B, PPIB, DDX27, ZNF502, HLA-F, PLCL1, MST1R, DCAF4L1, KDM3A, RRP7A, CTDP1, SAMD3, HTT, CHAC2, FEN1,
ZNFX1, PCLO, MAS1L, UBA7, DYNC1I2, H2BC15, RNF34, VPS26C, NOL4, CDH6, ZKSCAN7, MMRN1, FBXL4, LUZP2, IP6K1, ZNF638, ARHGAP27, RFC5, FADS1, IGSF11, PCDHA10, TRIM8, HACE1, NLGN1, NOS1,
KLC1, EYA2, XPNPEP3, ANK3, ITM2C, SERPINA9, STARD9, MADD, RAP1GAP2, USP19, NRM, RXFP2, CRB1, AMBRA1, OSBPL9, SLC12A5, MOG, ATAT1, ANKK1, BLK, CAAP1, GPR75, EIF3M, NR2C2AP, HSPE1,
MAU2, H2BC6, SLC18A2, CPNE5, PNPLA7, TAL1, IGSF6, ZBTB22, PROX2, GRM5, RNF103, CC2D2A, MTIF2, QSER1, TMEM89, ZNF660, CAB39, PERP, GRK4, CLDN24, MGAM2, NUP160, YLPM1, CTNND1, AGMO,
H2BC11, BORCS7, NSUN6, PLEKHM1, PRC1, UNC45A, NUFIP2, ZBTB5, PCDHA1, SFXN2, MANBA, LRRTM4, GPM6A, NAA40, ERBB4, SLC66A2, OS9, H4C7, HDDC3, MLF1, FLOT1, SLC60A2, TMEM200A, GPR27, NXPE2,
H3C7, RFT1, MARCHF9, ZNRD2, THRB, TRIM32, FOXP2, TUBB, TENM2, AGBL4, TRAF3, ZNF184, STH, DRD2, NR2F2, H4C3, NKX3-1, TM6SF2, TAPBP, RFXANK, HMGN4, HNF1A, ESR2, IFITM5, KCNS1,
GABBR1, ASCL1, HLA-B, KLHL29, KIFC1, PACSIN3, NFAM1, IFITM3, PIPOX, PTPN14, PAQR3, TRIM10, INSL5, HS6ST3, ASTN2, PCDHA7, GK2, BLM, VWDE, DCAF5, PCDHAC1, ZCCHC7, SLC45A1, PDZK1IP1, DCP1A,
VAX1, SORCS3, PRSS55, ARHGAP15, USP4, RBM12B, DCLK3, C6orf89, EFHD1, WDPCP, EXD2, DHX16, PGBD5, SERPINA10, TOR4A, PTPMT1, WBP1L, TMEM107, ITPKB, KMT2A, EHBP1L1, TRANK1, PTPRJ, TRIM31, DCC,
SNAP23, NLRP6, ITSN2, OR12D3, SUGP1, ACVR1B, OR14J1, SYNE1, SPPL2C, PFN4, AURKB, PLCL2, BPTF, NOX4, OLFM4, RHOA, STK24, TMPRSS12, KIF5A, INKA1, KIF15, HLA-DRB1, PRRG4, ERCC4, MAPK12,
IFITM1, SUSD5, PCED1A, SGPP2, PRSS51, LRGUK, PHF1, LIN28B, EP300, MSANTD1, H4C6, LHX2, TMPPE, CDHR4, C1orf53, MEF2C, C20orf141, SPCS1, TRIM15, PROK2, UBE2D3, NEK7, SLC44A5, SELENOO, NAV1,
GRIA1, PER1, FADS2, TRMT61A, ZHX3, C1QTNF7, APEH, MFHAS1, NCKIPSD, C3orf70, DENND6B, NAT1, ZSCAN12, CDH18, CELF4, PABPC1L, MRPL46, ALOXE3, ACVRL1, LRRC7, OR2H1, CADM1, SIM1, GRHPR, OR2B2,
RCCD1, TUSC1, SHOX2, STMND1, ENOX1, FARP1, PCDH15, FCN1, CDH9, VPS16, LMTK1, MEGF11, KDM2B, SLC35G2, METTL15, CNNM2, TKT, TENM4, PLXNB2, DPYD, C17orf58, SCOC, VPS41, DIRAS3, PCDH8,
PTGIS, FANCC, MON1A, H4C9, ATP5MG, ST3GAL3, STK4, TMEM258, ZNF536, FAM180B, TBC1D21, SGCZ, H2BC12, SELENOH, RELA, CSE1L, NCAM1, PTBP2, TRAT1, OR2J2, WNT3, HLA-C, FAM120A, SPANXN4, DZIP3,
PDE4B, SHANK2, GALNT16, EMILIN3, SPATA16, CXXC4, YPEL4, MST1, GALNT2, WSB2, RBX1, GMPPB, PRKCD, PCDHA12, ZNF507, CHMP3, ZNF197, TSLIG3B, L3MBTL3, BORCS8, KIF2A, HAUS2, ATG101, CRHR1, IFITM2,
CD40, ATAD2B, CYP17A1, BAG5, H2BC10, BTN3A1, TRAIP, STIL, DYRK1A, CHMP6, ACADS, CIRSR, ADAD1, SLC25A37, KIRREL3, ZNF322, MRPS11, RFTN2, TMPRSS5, CHORDC1, CRTAP, SAMD5, OR2J1, NSF, H2AC11,
H1-4, ROBO2, PGGHG, GTF2H4, NCAN, SERPINA1, H4C13, BSN, SF3B1, SUDS3, TRIM48, HERC1, VGLL4, HIVEP2, CCDC88A, H3C11, USP3, PPP6R2, SERPINB10, SFTA2, PRR16, OR5V1, H2AC16, IL21, GPR55,
CCSER1, TBCA, RASGRP1, ASCC3, LHX9, FAM228B, TUBGCP6, BTN2A1, TDRD9, AMT, CREB3L1, ETV1, PCLAF, MAP3K14, PPP3CA, SERPING1, PCDHA8, MYO1H, ELF3, H2AC13, UBXN2A, ANAPC5, ADARB2, KIF26A, NEGR1,
NOXA1, WDR46, ROBO1, SENP7, MDC1, H2BC4, SLC25A12, PCDHA6, EBF4, CELSR3, PTPRG, CXCR5, PVALEF, H4C4, ARFGAP2, ZMYND8, LRMDA, TMEM33, DET1, SENP6, PCDHA3, RBM6, OSBPL3, CLP1, MDK,
B3GLCT, PGBD1, CRYBA1, HDAC10, DCDC2, CCDC175, SDK1, TRABD, MUSTN1, GRIK3, PTPRA, QARS1, ZNF608, NR2F1, OR12D2, TRIP4, SEMA6D, PCDHA2, SERPINC1, ARL4C, ZDHHC5, DAGLA, PPIL1, ANO9, NBAS,
LRRC57, ZNF423, H2BC9, CDH22, SYNE2, RAB27B, WNT9B, SOX5, TSPAN31, KBTBD2, ABT1, PSMD14, NR4A1, BANK1, PIEZO2, GPATCH2, BEND4, CACNA1E, MUC21, TRMT10C, FNBP4, KLHDC8B, SHISA9, DENND1A, OTX1,
MOV10L1, PTPRT, MED19, XRN2, OR2B6, TP53I3, C12orf43, NKAPL, ERLEC1, CTTNBP2, CYP7B1, ASXL1, NT5C2, AGBL2, ADARB1, KCNG2, FAM167A, HAPLN4, UPK2, RNF123, FEZF1, FREM1, PCDHA4, ELAVL4, MEOX2,
DDB2, FAM120AOS, B4GALNT4, PHF2, ZKSCAN3, NICN1, LPIN3, AGAP2, CTC1, SF3B6, ZBTB34, ARHGEF25, UBE4A, CDH13, ESRRG, CHADL, NRARP, HLA-G, GRM7, YWHAB, DPY19L3, MAN2A2, METTL9, DHX38, CTNNA3,
COQ5, KCTD10, ANKRD33, GPC6, OLFM1, AREL1, CAMTA1, PAX6, SP9, LAMB2, BTN2A2, TMEM67, KCNJ13, SYNGAP1, MAGI2, CCDC73, BCL9L, BOLL, OR11A1, H2AC8, COA8, RGL2, CACNB2, TAOK3, H2BC7,
ZSCAN16, TRIM26, QRICH1, SGIP1, KCNJ6, IER3, MARS2, MAPT, ZSCAN9, MAML3, CDKN2AIP, H4C11, ATG7, IFT81, H2BC5, TRIM40, ZNF35, HMSD, UBD, GIGYF2, PHF12, LZTS1, C6orf118, ZDHHC21, ASTN1,
SPPL3, PDCD5, C3orf62, CCDC170, H3C10, IGSF9B, PSMC3, L3MBTL2, SNORC, RPS6KA5, KCNB1, NRG1, PPARA, TRDN, SERPINB8, UQCRC1, MDGA1, POP5, EHHADH, BCL2L14, RGS12, SLC26A6, WNT7B, CAMKV, DAG1,
HHLA2, CLDN23, FHIT, C1QTNF4, GPX6, CHRM4, ASXL3, PPP4R4, ITIH1, LHFPL2, MTHFD1, VWC2L, EFNA5, SMYD2, MLEC, MTCH2, H3C8, MAGI1, ARPP21, SLC11A2, PFDN6, VRK2, ALOX12B, BORCS6, AS3MT,
FANCL, CEP131, CHD6, CPXM1, CD3E, H2BC17, CER1, MMP9, HLA-A, C12orf42, BTBD18, KIAA0825, SASH1, DTX3, DCDC1, IFI27L1, NCOA2, RSRC1, LSM8, SPACA3, GSDME, NAA11, CENPL, PTPRF, IPO9,
MARK3, LRRC37A2, TANK, AP3B1, BBX, H2AC15, DMD, CACNA1C, PI16, H4C12, RTN1, CNOT4, ADGRL4, ARFGEF2, BHLHE22, CD3D, SOX6, ZFHX4, PMFBP1, ASAH1, POU6F2, H2AC6, FAM89B, H2BC13, ELAVL2,
LXN, KIAA1328, H4C8, HIGD1C, TYR, ASPG, ETV6, SLC39A12, PAIP2B, DDX24, LTBP3, OASL, GPX5, PREX1, DAXX, CELF1, ZNF391, TRIM27, IZUMO3, SPATA3, RALGPS1, EXOC4, CCDC71, ZNF501, CNTN5,
HSPH1, HLA-DRB5, NEK4, CSRNP2, BTN3A2, RNF39, DGKZ, PCDHA13, PIP4K2C, SHTN1, H2BC14, LOXL1, PAFAH1B1, ZSCAN23, ITIH4, COP1, FTHL17, PPP1R18, LRFN5, ACVR2A, SHISA4, KCNK18, H3C4, GFM1, FURIN,
USH2A, PSME4, KBTBD4, ADCY2, CD3G, SPINDOC, ESR1, DYSF, H3C6, LRRC9, C16orf78, B4GALNT1, MYO18A, ADGRG6, BTN1A1, SNRK, RETNLB, RPP21, DGLUCY, UNC119B, ZFP57, CUTA, PACRG, ZNF335, TXNL4B,
NRXN1, RC3H1, PCDH9, RCOR2, GRIK2, GPR155, H2BC8, OTUB2, ENTPD8, ELP4, KANSL1, FCN2, NELFB, ZKSCAN4, MUCL3, LSAMP, SPI1, ZBTB9, H4C5, AMN, NRSN1, PRSS16, PCDHA11, TOMM34, NDUFS3,
C6orf136
